TUBB4B
Homo sapiens, miEAA, NPInter mature

microRNAs (6):
- hsa-miR-1226-3p
- hsa-miR-331-3p
- hsa-miR-25-3p
- hsa-miR-186-3p
- hsa-miR-301a-3p
- hsa-miR-106b-3p
